GO term: 3'-UTR-mediated mRNA destabilization
Species: Dictyostelium discoideum
Database: Gene Ontology annotations
Description: An mRNA destabilization process in which one or more RNA-binding proteins associate with the 3'-untranslated region (UTR) of an mRNA.
Identifier: GO:0061158
Parent terms: is a mRNA destabilization
Aspect: biological process
Evidence codes: IBA biological aspect of ancestor; IDA direct assay

Genes annotated directly (3):
- DDB_G0276713 (hypothetical protein): involved in, IBA
- DDB_G0285973 (hypothetical protein): involved in, IDA PMID:34718768
- DDB_G0267596 (hypothetical protein): involved in, IBA
